Organism: Drosophila melanogaster
Source: Gene Ontology annotations
Aspect: molecular function
Evidence codes: IBA biological aspect of ancestor; IEA electronic annotation; IPI physical interaction

Genes annotated directly (4):
- lmgA (lemming A): enables, IEA; IBA
- Roc2 (Regulator of cullins 2): enables, IPI with Cul5 PMID:18698375; IBA
- Roc1b (Regulator of cullins 1b): enables, IPI with Cul3 PMID:18698375; IBA
- Roc1a (Regulator of cullins 1a): enables, IPI with Cul1 PMID:18698375; IPI with Cul2 PMID:18698375; IPI with Cul4 PMID:18698375; IPI with Cul3 PMID:18698375; 1 more

Genes annotated directly: enables, IBA (14):
- CG15800 (uncharacterized protein)
- CG43089 (uncharacterized protein)
- CG4661 (uncharacterized protein)
- CG9951 (uncharacterized protein)
- inc (insomniac)
- SCCRO (Squamous cell carcinoma-related oncogene)
- SCCRO3 (Squamous cell carcinoma-related oncogene 3)
- SCCRO4 (Squamous cell carcinoma-related oncogene 4)
- SkpA (SKP1-related A)
- SkpB (SKP1-related B)
- SkpC (SKP1-related C)
- SkpD (SKP1-related D)
- SkpE (SKP1-related E)
- SkpF (SKP1-related F)

GO term: cullin family protein binding
Binding to a member of the cullin family, hydrophobic proteins that act as scaffolds for ubiquitin ligases (E3).
Identifier: GO:0097602
Parent terms: is a protein binding
